# Takenouchi-Kosaki Syndrome

Organism: Rattus norvegicus
Source: Rat Genome Database disease ontology annotations
Evidence codes: ISO sequence orthology

Genes annotated directly (1):
- Cdc42 (cell division cycle 42): ISO from OMIM; ISO from ClinVar PMID:25741868

Identifier: DOID:9006962
Synonyms: CDC42-RELATED CONDITION; macrothrombocytopenia and mental retardation syndrome; MACROTHROMBOCYTOPENIA-LYMPHEDEMA-DEVELOPMENTAL DELAY-FACIAL DYSMORPHISM-CAMPTODACTYLY SYNDROME; TKS
Parent terms: is a intellectual disability; is a thrombocytopenia; is a syndrome
